Organism: Homo sapiens
Source: KEA3, PIPs library
Content: binding partners predicted by PIPs

Interacting proteins (8):
PDGFRA STAT3 KIT STAT1 JAK2 STAT5A PDGFRB INSR

Kinase: MUSK (muscle associated receptor tyrosine kinase)
